extraction of mislocalized protein from mitochondrial outer membrane
Homo sapiens, Gene Ontology annotations

The removal of a mislocalized protein from the mitochondrial outer membrane.

Identifier: GO:0140570
Synonyms: extraction of mislocalized protein from outer mitochondrion membrane
Parent terms: is a extraction of mislocalized protein from membrane
Aspect: biological process
Evidence codes: IBA biological aspect of ancestor; IDA direct assay

Genes annotated directly (1):
- ATAD1 (ATPase family AAA domain containing 1): involved in, IDA PMID:24843043; IBA
